brown
Homo sapiens, Harmonizome dataset GeneRIF Biological Term Annotations

Set type: biological term
Association: gene-biological term associations from literature-supported statements describing functions of genes
Measurement: association by literature curation

Genes (39):
ACOT11 ADAM12 ADRB1 ADRB3 ANGPTL8 ASPNAT BMP6 CEBPB DIO2 DLK1 ENPP2 ESR1 ESR2 FGF21 FNDC5 FTO GDF5 HBEGF IRF4 IRS1 KLF11 KLF15 LCT LTA MAPK14
MIR196A1 MIR196A2 MTOR NR3C2 NRG4 PAX3 PPARG PPARGC1A PRDM16 PRKAA1 RBM4 TP53 UCP1 USP6
